Organism: Rattus norvegicus
Source: Rat Genome Database disease ontology annotations
Evidence codes: ISO sequence orthology

Genes annotated directly (1):
- Pik3r1 (phosphoinositide-3-kinase regulatory subunit 1): ISO from ClinVar PMID:20713702

Disease: epithelial-myoepithelial carcinoma
Identifier: DOID:5309
Parent terms: is a salivary gland cancer
